SQUAMOUS CELL CARCINOMA CELL
Homo sapiens, Enrichr library TISSUES Curated 2025

Set type: genes or proteins expressed in a tissue or cell type
Resource: https://tissues.jensenlab.org/Search

Genes (25):
AKTIP ANLN BAG1 CDH26 CHMP4B DCUN1D1 DGAT2L6 FGFR3 FUT3 FUT6 HLA-DQB2 LHFPL6 LSP1 MFAP2 MFGE8 MPPE1 MPZL2 MYCT1 PDHA1 SCO2 SERPINB3 SH2D2A SNAI2 SUPT4H1 TAF1
